Organism: Homo sapiens
Source: ChEA3 tissue library, muscle
Content: genes co-expressed with the factor in samples of this tissue

Co-expressed genes (300):
TXNIP, NFATC1, KLF9, RBFOX1, SLAIN2, N4BP2L1, TMEM233, CFAP61, PPP3CB, RORC, JPH1, DYM, FHL3, DCAF6, BHLHE40, IP6K3, UBE2G1, MLXIP, NRDC, SESN1, THRB, KPNA3, AMPD1, VEZF1, CMBL,
ARRDC2, GRB10, CALCOCO2, EIF4E3, TP63, OSBPL11, MBP, WNT9A, PPTC7, GHR, ASB8, ELL, MTMR10, PHF20, MAOB, ART3, RCOR3, GMPR, DNAJB6, UBE2QL1, TBX1, DCTN4, STAT5B, ZFAND5, OPTN,
VAPB, MEF2D, B3GNT5, TRIP10, MACO1, MAST2, TSPAN7, ACADL, CHRNA10, UBE2D1, UCP3, PIK3CB, TMEM52, GID4, KCNQ5, TOB1, ALDH5A1, MOB3B, ATP1A2, TLE1, DYRK1B, SIX1, LRRC2, YWHAG, FHL1,
RPUSD4, RNF157, P2RY2, SATB1, BCL6, ANKRD23, CUL4A, DTNA, MYF6, ABLIM2, EGLN1, KLHL27, ASB15, MAFB, CPEB3, CBLL1, NKAIN1, TFEB, LMOD3, RAF1, ECHDC3, CBX7, HDAC4, MTERF4, STAC3,
ALDH1L1, PGPEP1L, TRMT1L, RTN2, FXR1, HIF1AN, CNBP, PPDPFL, EEPD1, CHRNB1, PYGM, PDK4, GKAP1, SLC7A2, DEPTOR, CAP2, PPP6C, CACNG6, KLHL30, ANKRD39, KAT2B, MARF1, PDLIM3, RAD23A, FKBP5,
MN1, KCMF1, RHOU, DCUN1D2, SYPL1, TAPT1, RAB10, COBL, SRRD, SLC24A3, CDNF, MYOT, ANKRD40, MYLK2, CLIC5, MYOZ1, ADHFE1, KHDRBS3, CAB39, FYCO1, PHYH, MKNK2, C22orf39, USP25, UBE2B,
EPM2A, CEP68, FBXO34, WWP1, DIP2C, NFIC, ADCY2, PRKN, CACNG1, CEBPB, SUCLG2, TMOD4, PPM1A, CASTOR3P, C19orf47, IMPA2, C1orf21, TADA2B, PPP1R27, ADSS1, ST6GALNAC2, ZNF25, BOLL, KPNA1, PLA2G4F,
FBXO31, KANK3, OSBPL1A, KCNJ11, CIPC, MTRR, SOX7, CSDE1, EZH1, PADI2, PGM1, EYA4, RHOBTB1, NIPSNAP3B, NAA30, PPM1B, DAPK2, CYTH1, RPL3L, FBXL17, BCL2, HJV, PRKAB2, MED14, ILRUN,
RP11-730A19.9, TMEM143, TNNI2, PER3, TRDN, KDM7A, HSPB8, LONRF1, CAMK2B, ATP2A1, GPHN, PTPN3, COQ8A, HLF, LRRC20, SEMA4D, PNPLA7, MTM1, PHKG1, CYYR1, SYNPO2, UBE2D4, FOXO1, GAMT, SOX18,
TBC1D4, TOB2, SCN1B, DUSP26, KLHL38, PLA2G4C, BAG3, MAPT, C10orf71, FBXO32, MYBPC1, IPO13, RGMA, MYPN, AKTIP, AHCYL2, ACTA1, TRIM7, FHOD1, ARMH3, TBX15, LONRF2, RXRA, LGR5, ADPRH,
PRKCQ, TTLL11, AVPR2, CD38, LINGO4, MYRIP, PARVB, MLXIPL, ACADVL, RNF141, SLN, PHKA1, FXN, RORA, SOS2, KPNA4, NMNAT3, SEMA6C, YIPF7, LONRF3, POU6F1, DOP1B, DNASE1L1, CTDNEP1, ARHGEF37,
KLHL21, NDRG2, SYPL2, PRKAR2A, RNF123, DVL1, SETD3, LIMCH1, SIRT2, DUSP28, CLCN4, BEND7, KCNJ12, PHKB, NBR1, GPD1L, PFKFB1, FEM1A, TACC2, UBALD2, CAMK2G, MOCS1, TXLNB, PPP1R3B, ASB4

Transcription factor: KLF10 (KLF transcription factor 10)
